# SREBP signaling pathway (GO:0032933)

Organism: Rattus norvegicus
Source: miEAA, GO Annotations indirect mature

microRNAs (6):
rno-miR-29a-3p, rno-miR-29b-3p, rno-miR-19b-3p, rno-miR-107-3p, rno-miR-29c-3p, rno-miR-103-3p
